Organism: Danio rerio
Source: FishEnrichr library GO Biological Process GeneRIF
Set type: genes linked to the term through PubMed papers that mention both

Genes (9):
cdk10 elocb tbk1 myd88 usp9 gas6 raf1a lypd6 irf6

Gene list: positive regulation of protein phosphorylation (GO:0001934)
